Organism: Homo sapiens
Source: Probes & Drugs

Targets (4):
- CYP2C19 (cytochrome P450 family 2 subfamily C member 19): biochemical pActivity 6.09
- CYP2C9 (cytochrome P450 family 2 subfamily C member 9): biochemical pActivity 6.25
- CYP3A4 (cytochrome P450 family 3 subfamily A member 4): biochemical pActivity 5.4
- PLK4 (polo like kinase 4): biochemical pActivity 9.41

Compound: PD082287
